Organism: Macaca mulatta
Source: Gene Ontology annotations
Aspect: cellular component
Further genes annotated only to more specific terms: 3435
Evidence codes: IEA electronic annotation

Genes annotated directly (1):
- INSR (insulin receptor): colocalizes with, IEA

Genes annotated directly: located in, IEA (35):
F7DM39 PUS1 LMNA PRPF40B CXXC1 ZNF146 NCAPD3 SATB2 NEK2 SATB1 POLD1 WAPL ACIN1 ZNF410 NARF REV3L LIG3 NCAPG2 POLR3B TRIM24 BNC1 KAT8 ZNF41 POLD3 ZNF583
ADAR ZNF615 SF3B1 TNPO1 ZNF175 MLH1 SMC3 SYNE2 CUL2 PAXIP1

GO term: nuclear lumen
The volume enclosed by the nuclear inner membrane.
Identifier: GO:0031981
Parent terms: is a intracellular organelle lumen; part of nucleus
Child terms with annotated genes: nuclear exosome (RNase complex) (15); nuclear chromosome (205); nucleoplasm (2993); nucleolus (842); nuclear matrix (85); nuclear proteasome complex (1); nuclear periphery (24); perinucleolar compartment (2)
